Organism: Homo sapiens
Source: Enrichr library Virus-Host PPI P-HIPSTer 2020
Set type: human proteins that interact, or are predicted to interact, with a virus or viral protein
Resource: http://phipster.org/

Genes (59):
- AHCY (adenosylhomocysteinase)
- APP (amyloid beta precursor protein)
- ARHGEF4 (Rho guanine nucleotide exchange factor 4)
- ASPRV1 (aspartic peptidase retroviral like 1)
- ATM (ATM serine/threonine kinase)
- B2M (beta-2-microglobulin)
- BAG3 (BAG cochaperone 3)
- BRCA1 (BRCA1 DNA repair associated)
- CPSF6 (cleavage and polyadenylation specific factor 6)
- CSNK2A1 (casein kinase 2 alpha 1)
- CTNNB1 (catenin beta 1)
- CUL1 (cullin 1)
- EGFR (epidermal growth factor receptor)
- EP300 (EP300 lysine acetyltransferase)
- EPRS1 (glutamyl-prolyl-tRNA synthetase 1)
- ERVK-10 (endogenous retrovirus group K member 10)
- ERVK-18 (endogenous retrovirus group K member 18)
- ERVK-19 (endogenous retrovirus group K member 19, envelope)
- ERVK-21 (endogenous retrovirus group K member 21, envelope)
- ERVK-24 (endogenous retrovirus group K member 24)
- ERVK-25 (endogenous retrovirus group K member 25)
- ERVK-6 (endogenous retrovirus group K member 6, envelope)
- ERVK-7 (endogenous retrovirus group K member 7)
- ERVK-8 (endogenous retrovirus group K member 8, envelope)
- ERVK-9 (endogenous retrovirus group K member 9)
- EZR (ezrin)
- FN1 (fibronectin 1)
- GRB2 (growth factor receptor bound protein 2)
- GSK3B (glycogen synthase kinase 3 beta)
- HERV-K104
- HERVK_113
- HLA-DRA (major histocompatibility complex, class II, DR alpha)
- HLA-E (major histocompatibility complex, class I, E)
- HSP90AB1 (heat shock protein 90 alpha family class B member 1)
- HSPA8 (heat shock protein family A (Hsp70) member 8)
- ILK (integrin linked kinase)
- KIR3DL1 (killer cell immunoglobulin like receptor, three Ig domains and long cytoplasmic tail 1)
- LILRB1 (leukocyte immunoglobulin like receptor B1)
- NRIP2 (nuclear receptor interacting protein 2)
- PFAS (phosphoribosylformylglycinamidine synthase)
- PPIA (peptidylprolyl isomerase A)
- PSIP1 (PC4 and SRSF1 interacting protein 1)
- PSMD4 (proteasome 26S subunit ubiquitin receptor, non-ATPase 4)
- RANBP2 (RAN binding protein 2)
- SFN (stratifin)
- SMAD3 (SMAD family member 3)
- SQSTM1 (sequestosome 1)
- SUMO1 (small ubiquitin like modifier 1)
- SUMO2 (small ubiquitin like modifier 2)
- TRBC2 (T cell receptor beta constant 2)
- TRIM41 (tripartite motif containing 41)
- VCAM1 (vascular cell adhesion molecule 1)
- VCP (valosin containing protein)
- YWHAB (tyrosine 3-monooxygenase/tryptophan 5-monooxygenase activation protein beta)
- YWHAE (tyrosine 3-monooxygenase/tryptophan 5-monooxygenase activation protein epsilon)
- YWHAG (tyrosine 3-monooxygenase/tryptophan 5-monooxygenase activation protein gamma)
- YWHAH (tyrosine 3-monooxygenase/tryptophan 5-monooxygenase activation protein eta)
- YWHAQ (tyrosine 3-monooxygenase/tryptophan 5-monooxygenase activation protein theta)
- YWHAZ (tyrosine 3-monooxygenase/tryptophan 5-monooxygenase activation protein zeta)

Gene set: Human immunodeficiency virus 1 aspartic peptidase (gene: gag-pol)
